# GO0021860 pyramidal neuron development

Organism: Homo sapiens
Source: miEAA, miRWalk GO mature

microRNAs (18):
- hsa-miR-148a-3p
- hsa-miR-19b-1-5p
- hsa-miR-9-5p
- hsa-miR-30a-5p
- hsa-miR-375-3p
- hsa-miR-148b-3p
- hsa-miR-106b-5p
- hsa-miR-130b-3p
- hsa-miR-122-5p
- hsa-miR-320a-3p
- hsa-miR-361-5p
- hsa-miR-335-5p
- hsa-miR-320c
- hsa-miR-1-3p
- hsa-miR-16-5p
- hsa-miR-484
- hsa-miR-186-5p
- hsa-miR-125b-5p
